UBE2A
Homo sapiens, miEAA, miRTarBase mature

microRNAs (26):
- hsa-miR-144-3p
- hsa-miR-744-5p
- hsa-miR-548at-5p
- hsa-miR-942-3p
- hsa-miR-1226-3p
- hsa-miR-4802-3p
- hsa-miR-19b-3p
- hsa-miR-26a-5p
- hsa-miR-101-3p
- hsa-miR-6079
- hsa-let-7b-5p
- hsa-miR-376a-3p
- hsa-miR-4504
- hsa-miR-4773
- hsa-miR-5700
- hsa-miR-4726-3p
- hsa-miR-8061
- hsa-miR-4760-5p
- hsa-miR-527
- hsa-miR-4666a-5p
- hsa-miR-518a-5p
- hsa-miR-2681-5p
- hsa-miR-19a-3p
- hsa-miR-7-5p
- hsa-miR-376a-5p
- hsa-miR-376b-3p
